developmental and epileptic encephalopathy 28
Mus musculus, Alliance of Genome Resources disease annotations

A developmental and epileptic encephalopathy characterized by onset in the first months of life of refractory seizures, severe axial hypotonia, and profoundly impaired psychomotor development that has material basis in homozygous or compound heterozygous mutation in the WWOX gene on chromosome 16q23.

Identifier: DOID:0080452
Synonyms: DEE28; early infantile epileptic encephalopathy 28; EIEE28
Parent terms: is a early infantile epileptic encephalopathy; is a autosomal recessive disease; is a developmental and epileptic encephalopathy
Evidence codes: IEA electronic annotation

Associated genes (1):
- Wwox (WW domain-containing oxidoreductase): implicated via orthology, IEA based on WWOX (Hsa)
